# Refractory Hodgkin Lymphoma

Organism: Homo sapiens
Source: Harmonizome dataset DisGeNET Gene-Disease Associations
Set type: disease
Association: gene-disease associations curated from genetic association studies
Measurement: genetic association by data aggregation from genome-wide association and other genetic association studies

Genes (12):
- PDCD1 (programmed cell death 1)
- TRIM13 (tripartite motif containing 13)
- PRKAR1A (protein kinase cAMP-dependent type I regulatory subunit alpha)
- JAK2 (Janus kinase 2)
- PTPN1 (protein tyrosine phosphatase non-receptor type 1)
- ARR3 (arrestin 3)
- NR1I3 (nuclear receptor subfamily 1 group I member 3)
- TNFRSF8 (TNF receptor superfamily member 8)
- SPG7 (SPG7 matrix AAA peptidase subunit, paraplegin)
- CASR (calcium sensing receptor)
- CXADR (CXADR cell adhesion molecule)
- SMUG1 (single-strand-selective monofunctional uracil-DNA glycosylase 1)

Link: https://www.disgenet.org/browser/0/1/0/C0855082
